Organism: Mus musculus
Source: CellMarker 2.0
Tissue: Breast
Condition: Breast Cancer

Marker genes (3):
- Setd4 (SET domain containing 4): experiment (PMID 31308046)
- Angptl4 (angiopoietin-like 4): experiment (PMID 31308046)
- Ca9 (carbonic anhydrase 9): experiment (PMID 31308046)

Cell type: Progenitor cell, Breast, Breast Cancer
Cell Ontology: CL:0011026
Papers: SET Domain-Containing Protein 4 Epigenetically Controls Breast Cancer Stem Cell Quiescence. Cancer research 2019 (PMID 31308046)
